T cell differentiation involved in immune response
Macaca mulatta, Gene Ontology annotations

The process in which an antigenically naive T cell acquires the specialized features of an effector, regulatory, or memory T cell as part of an immune response. Effector T cells include cells which provide T cell help or exhibit cytotoxicity towards other cells.

Identifier: GO:0002292
Parent terms: is a T cell activation involved in immune response; is a T cell differentiation
Child terms with annotated genes: CD8-positive, alpha-beta T cell differentiation involved in immune response (1); T-helper 1 cell differentiation (8); T-helper 2 cell differentiation (5); T-helper 17 cell differentiation (7)
Aspect: biological process
Evidence codes: IEA electronic annotation

Genes annotated directly (1):
- SEMA4A (semaphorin 4A): involved in, IEA

Further genes annotated to more specific terms (18):
MEN1, GATA3, IRF4, EOMES, NXPE3, KMT2A, SPN, RORA, IL6, MTOR, STAT4, BATF, IL10, TMEM98, TBX21, MYB, ENTPD7, SLAMF6
